GO term: gastric emptying
Species: Mus musculus
Database: Gene Ontology annotations
Description: The process in which the liquid and liquid-suspended solid contents of the stomach exit through the pylorus into the duodenum.
Identifier: GO:0035483
Parent terms: is a gastric motility
Aspect: biological process
Evidence codes: IDA direct assay; IMP mutant phenotype

Genes annotated directly (3):
- Gpr39 (G protein-coupled receptor 39): acts upstream of or within, IMP (occurs in stomach) PMID:17030183
- Nppc (natriuretic peptide type C): involved in, IDA PMID:23127564
- Npr2 (natriuretic peptide receptor 2): involved in, IMP PMID:23127564
